Organism: Homo sapiens
Source: Harmonizome dataset TargetScan Predicted Conserved microRNA Targets
Set type: microRNA
Association: target gene-microRNA associations predicted using conserved miRNA seed sequences
Measurement: association by computational motif search

Genes (8):
NCS1 MTA2 RBMS1 DYRK1A NXPE3 INPPL1 NEUROD2 PSD

Set: hsa-miR-4442
Link: http://www.targetscan.org/cgi-bin/targetscan/vert_70/targetscan.cgi?mirg=hsa-miR-4442
